Organism: Homo sapiens
Source: miEAA, GO Annotations indirect mature

microRNAs (30):
- hsa-let-7a-5p
- hsa-miR-145-5p
- hsa-miR-18a-5p
- hsa-miR-199a-5p
- hsa-miR-21-5p
- hsa-miR-218-5p
- hsa-miR-29a-3p
- hsa-miR-29b-3p
- hsa-miR-29c-3p
- hsa-miR-30c-5p
- hsa-miR-3127-3p
- hsa-miR-335-5p
- hsa-miR-3609
- hsa-miR-3912-3p
- hsa-miR-4477a
- hsa-miR-4506
- hsa-miR-520g-3p
- hsa-miR-520h
- hsa-miR-548ah-5p
- hsa-miR-5682
- hsa-miR-5702
- hsa-miR-642a-5p
- hsa-miR-6751-5p
- hsa-miR-6752-5p
- hsa-miR-6756-3p
- hsa-miR-6803-5p
- hsa-miR-6835-5p
- hsa-miR-6842-5p
- hsa-miR-6871-3p
- hsa-miR-7110-5p

microRNA set: positive regulation of immunological synapse formation (GO:2000522)
